Organism: Pseudomonas aeruginosa PAO1
Source: iModulonDB, dataset precise364
Method: independent component analysis of an RNA expression compendium
Expression variance explained: 0.48%

Member genes:
- PA2166: hypothetical protein [Function unknown]
- PA2747: hypothetical protein [Function unknown]
- PA3369: hypothetical protein
- PA3370: hypothetical protein
- PA3371: hypothetical protein
- PA4738: hypothetical protein [Function unknown]
- PA4739: hypothetical protein [Function unknown]
- PA5481: hypothetical protein [Function unknown]
- PA5482: hypothetical protein

iModulon: Hypothetical iModulon
Category: Uncharacterized
